# Clear Cell Sarcoma of Soft Tissue

Organism: Homo sapiens
Source: DisGeNET, all sources
Class: Neoplastic Process

Score 0.3 or more (4):
ATF1, EWSR1, CREB1, BCOR

Score 0.1 to 0.3 (1):
CD6

Score below 0.1, mostly text-mined (46):
- MITF (melanocyte inducing transcription factor)
- BRAF (B-Raf proto-oncogene, serine/threonine kinase)
- GDNF (glial cell derived neurotrophic factor)
- KIT (KIT proto-oncogene, receptor tyrosine kinase)
- ERBB3 (erb-b2 receptor tyrosine kinase 3)
- MET (MET proto-oncogene, receptor tyrosine kinase)
- S100A1 (S100 calcium binding protein A1)
- S100B (S100 calcium binding protein B)
- CDKN2A (cyclin dependent kinase inhibitor 2A)
- CREM (cAMP responsive element modulator)
- EGFR (epidermal growth factor receptor)
- MLANA (melan-A)
- IGF2 (insulin like growth factor 2)
- NRAS (NRAS proto-oncogene, GTPase)
- CCS (copper chaperone for superoxide dismutase)
- AOC1 (amine oxidase copper containing 1)
- CD151 (CD151 molecule (Raph blood group))
- CREBBP (CREB binding lysine acetyltransferase)
- CSF3 (colony stimulating factor 3)
- DDIT3 (DNA damage inducible transcript 3)
- HBEGF (heparin binding EGF like growth factor)
- E2F4 (E2F transcription factor 4)
- FOS (Fos proto-oncogene, AP-1 transcription factor subunit)
- FUS (FUS DNA/RNA binding protein)
- MSH6 (mutS homolog 6)
- NRG1 (neuregulin 1)
- IL6 (interleukin 6)
- CD99 (CD99 molecule (Xg blood group))
- MLH1 (mutL homolog 1)
- MRC1 (mannose receptor C-type 1)
- MSH2 (mutS homolog 2)
- MYC (MYC proto-oncogene, bHLH transcription factor)
- NBN (nibrin)
- P4HB (prolyl 4-hydroxylase subunit beta)
- PDGFRB (platelet derived growth factor receptor beta)
- PLAU (plasminogen activator, urokinase)
- PTEN (phosphatase and tensin homolog)
- SST (somatostatin)
- TFE3 (transcription factor binding to IGHM enhancer 3)
- TYR (tyrosinase)
- VIM (vimentin)
- CIC (capicua transcriptional repressor)
- CRTC1 (CREB regulated transcription coactivator 1)
- TRIM11 (tripartite motif containing 11)
- RTL1 (retrotransposon Gag like 1)
- LINC01194 (long independently transcribed non-coding RNA 1194)

UMLS: C0206651
